Cerebral hemorrhage traumatic
Homo sapiens, miEAA, MNDR precursor

microRNAs (22):
- hsa-let-7c
- hsa-let-7f-2
- hsa-mir-100
- hsa-mir-122
- hsa-mir-1225
- hsa-mir-1249
- hsa-mir-130a
- hsa-mir-186
- hsa-mir-19a
- hsa-mir-211
- hsa-mir-22
- hsa-mir-29b-1
- hsa-mir-29c
- hsa-mir-369
- hsa-mir-454
- hsa-mir-518c
- hsa-mir-522
- hsa-mir-542
- hsa-mir-545
- hsa-mir-574
- hsa-mir-598
- hsa-mir-605
